ZKSCAN5 (zinc finger with KRAB and SCAN domains 5)
Homo sapiens, ChEA3 tissue library, upper GI

Content: genes co-expressed with the factor in samples of this tissue

Co-expressed genes (300):
RP5-837I24.5, RP11-79P5.10, MSTN, RP11-543E8.2, HPR, HMGB3P22, GOLGA8VP, AC012066.1, RP11-366M4.11, KRT8P30, RP11-494K3.2, CTA-85E5.6, RPL18AP8, NEURL2, PANX2, AC243756.1, OPRL1, RP11-366I13.3, RP11-941H19.1, ELL3, RP11-33B1.1, RPL12P42, PPIAL4E, PPP1R21, G0S2,
ACSM6, RP11-114H23.3, COL6A5, RPL3P1, FCHSD1, ZNF876P, POU3F4, GNB5, ZCCHC7, RPL5P9, PEX11G, MGAT4EP, ACOT1, MIDN, SLC25A28, EEF1A1P12, AP3M2, COX6B1P4, RP11-209M4.1, SLC16A4, CTD-2021A8.3, ZNF432, FAM43B, RO60, RPL12P8,
RP11-621K7.1, RP11-364B6.2, MAEL, R3HDML, FTLP3, RP11-305M3.2, AC079922.2, PRUNE1, MAIP1, ABCC11, ZNF587B, C4orf46, RP11-570L14.1, SLC27A1, ZNF184, FZD2, KLHL13, EEF1AKMT2, VMO1, ALDOC, MED8, FO538757.1, RP11-209A2.1, FTCD, FUCA2,
NUDT6, PAQR7, CCDC142, RP1-181J22.1, MTRNR2L5, RHCE, SRGAP2C, MTCH2, TIMM23B, COLGALT2, UGGT2, MIA2, YKT6, MINAR2, RP11-16F15.2, DTNBP1, VRK1, SIK1, DDB2, NEO1, ANKRD7, RP11-174O3.3, LARP4, FMOD, GCA,
MSRB2, UBAP1L, SLC25A40, FAM133A, TAFA2, ATP8B3, MMP11, SYT15, MAGEL2, CTD-2515H24.1, PPID, THADA, USP42, ABCG2, CHD1, GMPR2, ZBTB9, AVEN, THG1L, WASHC1, ANGPTL6, HP, LRP4, DDX43, EVI5,
ABCF3, GIMAP6, TRIP4, ZIM3, DPY19L2P4, RPS3AP49, SIRT6, RD3, PHACTR4, RASAL2, NFATC4, PPP1R2B, RASL10B, ZNF583, EIF2B3, CIZ1, UBE2S, ZIM2, IFI6, FAM133DP, CHORDC1, PRP4K, RPL15P3, CBX6, SPIB,
SDHAF1, TRAPPC5, IVNS1ABP, TMED5, RSRC2, MAP3K11, NFIC, TAS2R30, POLR2J4, TRIM24, RP11-613M5.2, PTCD2, BCL2L14, DDX20, ZNF623, CCDC93, TRAPPC6A, PFDN2, TNFRSF6B, TTC4, ZNHIT3, GRWD1, CDC42EP4, FKBP11, H2AC13,
PQBP1, TXNDC15, PEAR1, WASL, MED17, KRT10, SPIDR, PELP1, ZNF830, SPAG8, CTD-2510F5.6, SUDS3, TMEM106C, GDF6, MAP3K14, SCRN2, CTD-3214H19.4, IRF1, CMSS1, ARMC8, EEF1A1P9, SPATA21, PCDHB9, BMF, ZNF688,
LIG4, ZACN, RPSAP28, SHFL, CREB3L1, RRP8, HERC2P4, JCAD, ZNF586, AMT, BIN1, NOX4, CRIPT, VPS54, CDC26, STX10, AC074019.2, IDH3B, APAF1, ECT2, ZNF24, IGSF1, MAGOHB, RPP30, MACROH2A1,
PIM2, ARID1A, KIAA1328, TMA16, AC104534.3, ARMCX4, ORAI3, PRKD2, LONP1, A1BG, MRI1, SNRNP35, NBAS, HMCES, RNGTT, MT-ND1, FAM117B, ZNF71, SULT1C5P, HACD2, KLF2P4, ZBTB43, FBXW10, SEPTIN14P19, SARM1,
AVPI1, NPR2, AC159540.14, RARRES2, BTN3A3, KANSL1, POPDC1, ZNF234, CDIP1, PABIR3, UBE2V1, RIMKLA, ADAMTS14, GALK2, SRFBP1, SUPT5H, PPP3R1, SFT2D3, HABP4, TBL2, TENT4B, PEX14, CYP2R1, PJA1, RP11-434D12.1,
TTC27, AGMAT, GCDH, EMC8, ATP6V0E1, DMAC2, LY9, SOX13, DEPDC5, KLHL6, RWDD4, ARFGEF1, TMEM203, RPL7P53, AC005722.4, TARBP1, XPNPEP3, AC016909.2, KAT14, ZNF724, VN2R3P, MIEN1, FAM161A, LRP12, ZNF114
